# HEXAHYDROSILADIFENIDOL

Organism: Homo sapiens
Source: DGIdb

Targets (5):
- CHRM1 (cholinergic receptor muscarinic 1): inhibitor; GuideToPharmacology
- CHRM2 (cholinergic receptor muscarinic 2): inhibitor; GuideToPharmacology
- CHRM3 (cholinergic receptor muscarinic 3): inhibitor; GuideToPharmacology
- CHRM4 (cholinergic receptor muscarinic 4): inhibitor; GuideToPharmacology
- CHRM5 (cholinergic receptor muscarinic 5): inhibitor; GuideToPharmacology
